Structure: embryonic abdominal 5 neuromere
Species: Drosophila melanogaster
Database: Alliance of Genome Resources curated wild-type expression
Description: Any embryonic neuromere (FBbt:00052717) that is part of some abdominal segment 5 (FBbt:00000026).
Identifier: FBbt:00001097
Parent terms: is a embryonic abdominal neuromere; part of embryonic abdominal segment 5

Genes expressed here (1):
- Ubx (Ultrabithorax): (embryonic stage 14, immunohistochemistry) PMID:2575066
